Organism: Rattus norvegicus
Source: Reactome, Enrichment Map gene sets
Note: members projected from human orthologs

Genes (8):
- Cacna1c (calcium voltage-gated channel subunit alpha1 C)
- Cacna2d2 (calcium voltage-gated channel auxiliary subunit alpha2delta 2)
- Cacnb1 (calcium voltage-gated channel auxiliary subunit beta 1)
- Cacnb2 (calcium voltage-gated channel auxiliary subunit beta 2)
- Cacng4 (calcium voltage-gated channel auxiliary subunit gamma 4)
- Cacng6 (calcium voltage-gated channel auxiliary subunit gamma 6)
- Cacng7 (calcium voltage-gated channel auxiliary subunit gamma 7)
- Cacng8 (calcium voltage-gated channel auxiliary subunit gamma 8)

Pathway: Phase 0 - rapid depolarisation
Identifier: R-RNO-5576892.1
